Wolfiporia cocos MD-104 SS10: curated Gene Ontology annotations
Source: UniProt-GOA
Evidence codes: ISS sequence or structural similarity

extracellular region (cellular component, GO:0005576)
- WOLCODRAFT_23632 (4-O-methyl-glucuronoyl methylesterase 1): located in, ISS
